# MP_ABNORMAL_OPTIC_CANAL_MORPHOLOGY

Organism: Mus musculus
Source: MSigDB 2026.2.Mm, Mammalian Phenotype Ontology

any structural anomaly of the short canal through the orbitosphenoid bone at the apex of the orbit that gives passage to the optic nerve and the ophthalmic artery; the optic foramen is the opening to the optic canal

Members (5):
Rarb, Foxf2, Tmem53, Tnfsf11, Rarg

Exact source: MP:0010704
